mitogen-activated-protein-kinases
Homo sapiens, Harmonizome dataset Phosphosite Textmining Biological Term Annotations

Set type: biological term
Association: protein-biological term associations by occurrence of biological term in abstracts of publications describing phosphosite on protein
Measurement: association by text-mining

Genes (525):
NCOA1, HDAC5, NCF1, SREBF2, SP7, IRAK1, SMAD4, CRY1, CSF3R, GGA3, PPP1R1B, PRKD1, RET, MAP3K11, MOS, EZR, EPHB2, SCNN1B, CASR, TP53, NFATC3, NTRK2, INSR, STAT4, VCL,
KHSRP, LCK, SH2B3, PRKG1, CDC25C, HNRNPK, NR4A1, LCP2, SLC6A4, KIT, ARHGAP5, SERPINF1, MAPK1, HDAC9, RBSN, CASP8, AGER, CDKN1C, PAK1, SPRY2, FOXO3, IKBKG, ELK4, ATG5, POLR2A,
LRP6, PTK2, SP1, SIRPA, ATP1A1, RXRA, HNRNPA0, RARB, NEUROD1, PRL, ZFP36, CCND1, PAK5, PPP1R12A, IL16, LEF1, DUSP29, MAP3K5, BAD, H3C1, KSR1, MAP2K3, KRT20, MAPKAPK3, RPS6KB1,
RPS6, PLCB1, CAD, ESR2, NFATC4, CDK1, IRS1, E2F1, SORBS3, PDPK1, PIK3C2A, EEF1A2, CSF2RB, KCNB1, CRK, FADD, DAPK1, CHEK2, UBXN1, ATF7, E2F4, GYS1, FYN, HMGN1, GATA6,
IKBKB, BCL2, SHC1, MAPK10, CRYAA, CDX2, IRF3, RPTOR, FZD3, MARK2, ARHGEF7, UBTF, MKNK2, KDR, STAT6, CBL, NF2, HSPB8, FOS, MAP2K7, PLK1, DLX5, HBP1, HDAC4, CHUK,
SMAD2, CALD1, ATR, GATA1, BTG2, EIF2S1, IER3, AFDN, CREM, KRT18, FPR1, STMN1, GRIA2, RHEB, MKNK1, SIAH2, CSPG4, EPHB1, MYLK, OSTF1, LIMA1, CUL5, STAT5B, SYN3, SPI1,
PIP4K2B, NTRK1, PPM1J, SMAD7, STK3, MAPK3, AIMP1, SH2D3A, FOXO4, ATM, TH, PITPNB, PTPN5, EGFR, YWHAB, LSP1, NOS3, RGS16, MCL1, NEFH, HNF1A, CDC25B, MST1R, RPS6KA3, ELK1,
EPS8, ERBB2, MAPK8IP3, SMAD1, MAPK14, LEPR, DLG4, CEBPE, DAPP1, MYL12B, YWHAZ, SNCA, STAT5A, TSC2, STAT3, APP, RCSD1, STAT1, MAGEA11, CTBP1, SFN, H2AX, MAP3K3, TLR5, MAP3K1,
PRKCA, LPXN, RANBP3, CCAR1, RDX, VASP, TCF3, MAPT, DCP1A, SGK1, MAPK8IP1, PTPRA, NCOA2, TAOK2, JAK2, NCOR1, OPRM1, GSK3A, JDP2, EEA1, ATF1, KHDRBS1, TOB1, RAB5B, DAB2IP,
IL6ST, L1CAM, SYK, H3-3A, WNK4, DUSP3, HSP90AA1, TAOK3, GORASP2, CCR7, PPP1R3A, SREBF1, MAP2K6, BLNK, MAPK12, HNRNPA1, MAP3K9, IFNAR1, ZNHIT1, MEF2A, CAPN2, PDX1, ZAP70, CDT1, MAPK8,
ADRB2, LIFR, BAG2, PIAS2, DUSP16, RGS19, CD200R1, SHC3, CYLD, NR3C1, CDC25A, EIF4ENIF1, PRKCZ, NCOA6, DUSP9, CCDC6, GRB2, RPS6KB2, SMARCD3, SLK, XBP1, DAXX, NFKBIA, ETS1, LY6G6F,
MEF2D, AR, KCNJ3, MYC, GRK2, KAT5, PKN1, TRAF3IP2, NR5A1, KRT8, HPSE, SCNN1G, PPP1R14A, RUNX2, ACE, CEBPA, VIM, TRAF2, AKT1, MZF1, DDX5, MYLK2, RNF2, ABL1, MAFA,
ELK3, CRYAB, RARA, MAP2K2, TAB1, ESR1, LIME1, MAP2K1, EP300, CLDN1, DUSP1, ADAM17, SIAH1, PEA15, MAP3K7, APLP2, NBN, EWSR1, EIF2AK2, RBPJ, IGF1R, MYL9, FGFR1, PNCK, BTK,
CDKN1B, MAP2K5, LYN, TGFBR2, H2BC3, PPARGC1A, EZH2, DCX, PDE6G, CD44, CACNG2, LAT, PRKCD, FCGR2B, MARCKS, AGO2, MAPK11, IRS2, JAK1, SCN8A, HSF1, PGR, MARCKSL1, CSF1R, RHOA,
STRAP, PTPN7, GTF2I, SYT4, CDKN1A, SLC10A2, STK38, SIRT1, ATF2, PRDX6, FGFR3, NFE2L2, BCL2L1, RPS6KA1, USF1, CTLA4, NR2C2, MPL, OSMR, OPRK1, AQP2, CCND2, CREB1, S100A9, MET,
MYF6, ARRB1, GAB1, EIF4G1, SRC, AEBP1, NOX5, NFE2, PKN2, LIMK1, MAPK9, DBNL, THRB, ETV6, PAK6, NOXA1, PPP2CA, CCT2, MITF, TLR4, PDGFRB, PARN, CD79A, BCL2L11, TWIST1,
EIF4E, ACTN4, EEF2K, PTPN6, CENPE, PML, ELAVL1, PRLR, MAP2K4, GRIN1, PRKAA1, JUNB, CLDN4, CTNNB1, MOK, ERF, CTNND2, MINK1, RELA, CASP3, MEF2C, EPOR, NFATC2, RGS10, ATN1,
PBK, CASP9, OPRD1, SPHK1, CCND3, GAB2, CD22, TBX2, MAPK7, HSP90AB1, ACACA, CRHR1, BMAL1, CHEK1, SKAP1, TCF7L2, EEF2, RARG, EIF4EBP1, RAPGEF1, PLCG1, SLC9A1, WWOX, RB1, EIF2AK4,
PRKCB, RPS6KA5, CAV1, RASGRF2, PTPN11, YES1, SLC6A2, CRY2, ATXN1, BMF, CDH5, PTGES3, FLNA, FGF2, PLA2G4A, FLT1, MAPKAPK5, HNF4A, AHR, CFL1, HSPB1, MAZ, STMN2, PTPRR, H3-3B,
RPS6KA4, CREBBP, RRN3, RAF1, APBB1, LIPE, CEBPB, GSK3B, MAPKAPK2, STK4, RAC1, DOK1, ALOX5, FLT4, SCN10A, CDK2, ETS2, MSN, JUN, DDIT3, AKT2, PIM1, CTTN, TAL1, WASF2,
FOXO1, IGFBP3, GJA1, PTK2B, JUND, SNTA1, MAPK6, CASP1, SRF, BRAF, VANGL2, DUSP8, SH3BP5, PXN, RAB5A, BAX, FGD1, MBP, PARVA, MED1, GATA4, STAR, ARPC5, SMAD3, TAOK1
